retina epithelium
Mus musculus, Alliance of Genome Resources curated wild-type expression

Identifier: EMAPA:35738
Parent terms: is a eye epithelium; part of retina
Child terms with annotated genes: neural retinal epithelium (502); pigmented retinal epithelium (223)
Aspect: anatomical structure
Further genes annotated only to more specific terms: 650

Genes expressed here (17):
- Dkk3 (dickkopf WNT signaling pathway inhibitor 3): (TS23, RNA in situ) PMID:15527894; (TS20, RNA in situ) PMID:15527894
- Rdh5 (retinol dehydrogenase 5): (TS17, RNA in situ) PMID:26876013
- Dach1 (dachshund family transcription factor 1): (TS17, immunohistochemistry) PMID:16024294
- Oca2 (oculocutaneous albinism II): (TS19, RNA in situ) PMID:11095635
- Gli3 (GLI-Kruppel family member GLI3): (TS17, immunohistochemistry) PMID:19505455
- Bsg (basigin): (TS28, immunohistochemistry) PMID:15037112
- Gpr143 (G protein-coupled receptor 143): (TS19, RNA in situ) PMID:11095635
- Gli1 (GLI-Kruppel family member GLI1): (TS17, RNA in situ) PMID:31638440
- Ptch1 (patched 1): (TS17, RNA in situ) PMID:31638440
- Slc16a1 (solute carrier family 16 (monocarboxylic acid transporters), member 1): (TS28, immunohistochemistry) PMID:15037112
- Mitf (melanogenesis associated transcription factor): (TS17, RNA in situ) PMID:26876013
- Rlbp1 (retinaldehyde binding protein 1): (TS17, RNA in situ) PMID:26876013
- Mki67 (antigen identified by monoclonal antibody Ki 67): (TS17, immunohistochemistry) PMID:28334846; (TS17, immunohistochemistry) PMID:19544586
- Pax6 (paired box 6): (TS17, immunohistochemistry) PMID:19544586
- Lhx2 (LIM homeobox protein 2): (TS17, RNA in situ) PMID:19146846
- Sema6a (sema domain, transmembrane domain (TM), and cytoplasmic domain, (semaphorin) 6A): (TS23, RNA in situ) PMID:9204478; (TS19, RNA in situ) PMID:9204478
- Tyr (tyrosinase): (TS19, RNA in situ) PMID:11095635
